increased protein level during meiotic anaphase I
Schizosaccharomyces pombe, PomBase single-locus phenotype annotations

A cell phenotype in which the amount of protein measured in a cell during anaphase of the first meiotic nuclear division is higher than normal. Total protein or a specific protein may be affected.

Identifier: FYPO:0005415
Synonyms: increased protein level during first meiotic anaphase
Parent terms: is a increased protein level during meiosis I

Genes whose perturbation gives this phenotype (1):
- slp1 (ubiquitin ligase Slp1): slp1-NF410 (unknown, Not assayed or wild type, Western blot assay) PMID:21389117
